# Coenzyme A linked carnitine metabolism

Organism: Mus musculus
Source: PANTHER Pathway, Enrichment Map gene sets
Note: members projected from human orthologs

Genes (1):
Sugct

Identifier: P02732
